Organism: Caenorhabditis elegans
Source: WormEnrichr library Coexpression Predicted GO Molecular Function 2018
Set type: genes predicted for the term from their co-expression with genes already linked to it

Genes (103):
aldo-2, aph-1, aptf-2, ari-1.2, ari-1.3, asd-1, asp-19, atgl-1, bath-42, C35D6.4, C50F2.1, C55A1.1, ccch-5, cdc-25.3, cdk-1, cdk-11.2, cdl-1, ceh-93, cul-1, cyn-8, dct-13, dhhc-9, div-1, dot-1.4, dsl-1,
ensa-1, F10E7.1, F35G12.7, F40F4.7, F44G4.1, F53C3.11, fbxl-2, fkh-3, fkh-5, flh-1, flh-3, gadr-2, gadr-3, gadr-4, gfi-3, gpa-1, gut-2, ham-3, hda-3, hlh-2, hst-2, ify-1, imp-1, K08E4.2, knl-1,
lab-1, lid-1, lin-53, lsy-2, mom-4, mys-1, ncbp-1, nrde-3, paa-1, pafo-1, pak-1, panl-3, pap-1, pap-3, par-6, pcm-1, pcn-1, pdk-1, pold-2, ppfr-2, pri-1, pri-2, prmt-9, R05D3.8, rgs-7,
rme-4, rpa-1, rsa-1, ruvb-1, sli-1, sms-2, smu-1, spt-4, ssup-72, str-217, str-250, sut-6, swan-1, swsn-2.2, szy-5, T07F8.4, taf-11.1, tba-1, tlf-1, tut-2, ubc-25, unc-37, wdr-5.1, Y116A8C.19, Y60A9.3,
zen-4, zfp-2, ztf-11

Gene set: RNA polymerase II transcription coactivator activity (GO:0001105)
